# PMC8987207-DataSheet 1.xls-TF Targets Fig 2A-E2A Pre-Pro-B-Cells ChIP-seq TCF3

Organism: Homo sapiens
Source: Enrichr library Rummagene transcription factors
Set type: gene sets mined from supplementary tables of open-access papers
Resource: https://rummagene.com/

Genes (1877):
ABCA1, ABI3, ABLIM1, ABR, ABRA, ABTB1, ACACB, ACLY, ACOXL, ACSF2, ACSL1, ACSS1, ACTB, ACTR3, ADAM11, ADAM30, ADAMTS10, ADAMTS14, ADAMTS17, ADAMTSL3, ADCY2, ADCY5, ADCY9, ADGRE1, ADGRF1,
ADGRG1, ADGRL2, ADIPOR2, ADNP, ADPGK, ADPRH, ADRA2B, ADSS1, AFAP1, AFF1, AFF3, AGAP1, AGBL1, AGPAT3, AHCY, AHNAK, AHR, AJAP1, AK2, AK8, AKAP10, AKAP11, AKAP13, AKNA, ALDH1A3,
ALDH1B1, ALDH3B1, ALG10, ALG10B, ALOX5AP, AMN, AMOTL2, ANAPC11, ANGPT4, ANK1, ANKRD11, ANKRD17, ANKRD44, ANKRD46, ANO2, ANP32E, ANXA2, ANXA2P2, AP1M1, AP3M2, APBB1IP, APEH, APOH, AQP4, ARHGAP21,
ARHGAP23, ARHGAP24, ARHGAP25, ARHGAP27, ARHGEF10L, ARID1A, ARID1B, ARID3A, ARID3B, ARID5A, ARL4A, ARL4C, ARL4D, ARL5C, ARL6IP1, ARL6IP4, ARMC2, ARPP21, ARRDC2, ARRDC3, ASB13, ASB2, ASB5, ASPH, ASPRV1,
ASRGL1, ASTL, ASXL1, ATAD1, ATAD2, ATF4, ATL2, ATOH8, ATP13A1, ATP13A2, ATP13A3, ATP1A1, ATP1B3, ATP2A2, ATP2A3, ATP2B4, ATP5F1A, ATP5MC3, ATP6AP2, ATRNL1, AUH, AXIN2, AZIN1, B2M, B3GALT4,
B3GNT2, B3GNT7, B4GALT1, B4GALT3, B4GALT5, BABAM2, BAG1, BAG5, BAHCC1, BAIAP2, BAIAP2L1, BANK1, BANP, BATF, BAZ2A, BBC3, BCAS1, BCAS3, BCAT1, BCL11A, BCL2, BCL2L11, BCL2L14, BCL3, BCL6,
BCL7A, BCL7C, BCLAF1, BCOR, BCR, BEND4, BFSP2, BHLHA15, BHLHA9, BICD2, BIRC5, BIVM, BLK, BLM, BMF, BORCS5, BORCS8-MEF2B, BRD1, BRD2, BRD7, BRDT, BST2, BTF3L4, BTG1, BTG2,
BUB3, C1QL4, C5AR2, C8orf44-SGK3, CABLES1, CABYR, CACNA1B, CACNB2, CACYBP, CALM1, CALM2, CALR, CAMK1G, CAMKK1, CAMSAP1, CAMSAP2, CAMTA1, CAPN13, CAPN5, CAPN9, CAPRIN1, CAPRIN2, CARD11, CARTPT, CASK,
CASP3, CASS4, CASZ1, CBFA2T3, CBLB, CBLC, CBX4, CCDC12, CCDC134, CCDC28B, CCDC39, CCDC71, CCDC77, CCDC85C, CCDC88B, CCDC88C, CCDC93, CCDC97, CCL18, CCL3, CCL3L1, CCL3L3, CCN1, CCN4, CCND2,
CCND3, CCNE2, CCNF, CCNJ, CCR7, CCR9, CD180, CD2, CD247, CD248, CD276, CD28, CD300C, CD300E, CD44, CD47, CD69, CD82, CDC16, CDC42SE2, CDC5L, CDCA7, CDH12, CDH15, CDH8,
CDK13, CDK14, CDK17, CDK20, CDK5R1, CDK5RAP2, CDK8, CDKN1A, CDKN2A, CDKN2B, CDS1, CDS2, CDYL, CEBPA, CEBPB, CELF4, CENPU, CENPV, CEP164, CEP70, CERK, CERS6, CFAP251, CFAP45, CFAP53,
CHD2, CHD7, CHD9, CHID1, CHKA, CHKB, CHL1, CHMP2A, CHN2, CHORDC1, CHRAC1, CHRDL2, CHRNA9, CHST11, CHST12, CHST2, CHST3, CIBAR2, CIRBP, CITED2, CKAP4, CLCN1, CLEC16A, CLEC2D, CLEC4G,
CLIC1, CLIC5, CLK1, CLTC, CLVS1, CMTM6, CMTM7, CMYA5, CNBP, CNN3, CNOT8, COL15A1, COL4A3, COLGALT1, COLQ, COMMD1, COMMD7, COP1, COPS4, CORO1C, CORO2A, CORO7, COX18, COX4I1, COX7A2,
COX7A2P2, COXFA4L2, CPB1, CPN2, CPQ, CPSF6, CR1, CR1L, CR2, CRACR2A, CRADD, CREB1, CREBBP, CREM, CRHR2, CRISPLD2, CROT, CRYAA, CRYBA4, CSE1L, CSF1R, CSF2RA, CSGALNACT1, CSK, CSTF2,
CTCF, CTDNEP1, CTDP1, CTLA4, CTNNB1, CTNNBL1, CTSD, CTTN, CUBN, CUEDC1, CUL3, CUX1, CWC22, CXCR4, CXCR5, CXXC5, CYP11A1, CYP17A1, CYRIA, CYRIB, CYTH1, CYTH2, CYTH4, CYTIP, DACT1,
DAD1, DAPP1, DBNL, DBX1, DCLRE1A, DCLRE1C, DCTPP1, DDB1, DDI2, DDIT4, DDX19A, DDX39A, DDX3X, DDX5, DDX51, DDX54, DDX6, DEAF1, DEGS2, DENND2A, DENND3, DENND4A, DENND6A, DGKD, DHRS11,
DHRS3, DHX15, DHX34, DHX9, DIO1, DIP2A, DIRAS2, DIS3L, DLX3, DLX4, DMPK, DMXL1, DNAAF5, DNAJA1, DNAJB12, DNAJB4, DNAJC1, DNAJC16, DNAJC7, DNMT3A, DNTT, DOCK2, DPP4, DPY19L1, DRC7,
DRC8, DSPP, DUSP1, DUSP10, DUSP2, DUSP22, DUSP3, DUSP5, DUSP6, DYNC1H1, DYNLRB2, DYRK1A, DYRK2, E2F2, EAPP, EBF1, ECD, EDEM3, EDN2, EED, EEF1A1, EEF1A1P5, EEF2, EEF2K, EEIG1,
EEIG2, EFCC1, EFHD1, EFNA5, EGFL6, EGFL7, EGLN1, EGR1, EGR2, EGR3, EHHADH, EIF1, EIF2B1, EIF3A, EIF3J, EIF4A1, EIF4A2, EIF4E3, EIF4G2, EIF5, EIF6, ELF1, ELFN2, ELK4, ELMO1,
ELMOD3, ELOVL5, ELOVL6, EMC3, EMID1, EMP3, ENDOU, ENGASE, ENPP6, ENTHD1, ENTPD4, EPHA2, EPHB2, EPHX4, ERG, ERH, ERICH1, ERN1, ERRFI1, ESR1, ETS1, ETV5, ETV6, EVPL, EXO5,
EXOG, EYA2, EZH2, EZR, F13A1, FADS3, FAHD2A, FAHD2B, FAM107B, FAM110C, FAM117A, FAM163B, FAM174A, FAM178B, FAM53B, FAM53C, FARS2, FASN, FBLN1, FBP1, FBRSL1, FBXL18, FBXL5, FBXO47, FBXW4,
FCER1G, FCGR1A, FCGR1BP, FCHO1, FCMR, FDX2, FER1L6, FEZF2, FGD2, FGFR1OP2, FHIP2A, FHL3, FIGNL1, FKBP5, FLRT1, FLT3, FMNL3, FOS, FOXO1, FRMD8, FRMD8P1, FTH1, FUS, FUT8, FYN,
FZD9, G3BP2, GABPB1, GABPB2, GADD45B, GAL, GALK1, GALNT2, GALNT6, GALR1, GAS2L3, GAS7, GATA3, GCAT, GCNT2, GCNT3, GDI2, GDPD1, GEM, GFI1B, GFOD1, GFRA1, GGNBP2, GGTA1, GHSR,
GLS, GNA11, GNA12, GNA14, GNA15, GNAI2, GNAI3, GNAS, GNE, GNG2, GNS, GOLIM4, GOLPH3, GOT1L1, GPAM, GPC5, GPER1, GPR12, GPR142, GPR146, GPR171, GPR19, GPR20, GPR25, GPR33,
GPR61, GPR68, GPRC5C, GPX1, GPX4, GRAMD1B, GRAMD2B, GRHL3, GRIA2, GRIFIN, GRIN2C, GRK2, GRM4, GRN, GRTP1, GSDMC, GSDME, GSE1, GSG1, GSG1L, GTF2A1, GTF2B, GTF2F1, GTF2I, GTF3C5,
GTF3C6, GTPBP4, GYPA, GYPB, GYPE, H1-1, H1-2, H1-3, H1-4, H1-5, H2AC12, H2AC20, H2AC21, H2AC25, H2AC4, H2AC8, H2AX, H2BC11, H2BC13, H2BC5, H3-3A, H3-5, H3C13, H3C14, H3C15,
H3C2, H4C1, H4C11, H4C12, H4C13, H4C14, H4C15, H4C16, H4C2, H4C3, H4C4, H4C5, H4C6, H4C8, H4C9, HAAO, HACE1, HBP1, HBS1L, HCK, HDAC10, HDAC4, HDAC5, HDHD5, HEG1,
HEMK1, HERC1, HERPUD1, HES6, HEXB, HEXIM1, HGF, HHAT, HHEX, HIF1A, HINT3, HIVEP1, HIVEP2, HJURP, HLCS, HLX, HMGA1, HMGA2, HMGB2, HMGCR, HMGCS2, HMGN2, HMGXB3, HNRNPA0, HNRNPA1,
HNRNPA1L2, HNRNPA1L3, HNRNPA2B1, HNRNPAB, HNRNPH1, HNRNPL, HNRNPUL1, HOMEZ, HOXA7, HPCA, HPSE, HS1BP3, HSDL2, HSF1, HSP90AB1, HSP90AB3P, HSPA5, HSPA8, HSPA9, HTRA3, HTRA4, HVCN1, HYLS1, ICAM1, ICE2,
ID2, ID3, IDH2, IDH3B, IDUA, IER2, IER3, IER5, IFITM2, IFITM3, IFNAR2, IFNG, IFNGR2, IFT27, IGSF3, IGSF5, IGSF8, IKZF1, IL10RA, IL12A, IL13RA2, IL17RA, IL1R2, IL1RAPL1, IL20RA,
IL21R, IL2RB, IL6ST, ING1, INHBA, INO80, INO80D, INPP4A, INPP5A, INPP5D, INSIG1, INSM1, INSR, INSYN2B, INTS1, INTS6, INTS6L, IQGAP2, IRAG1, IRAK1BP1, IRF2, IRF2BP2, IRF9, IRS2, ISCA1,
ISCU, ISOC1, ITFG2, ITGA11, ITGA9, ITGAM, ITM2B, ITPK1, ITPR1, ITPR3, ITSN1, IVNS1ABP, JADE2, JAKMIP1, JAML, JARID2, JDP2, JMJD1C, JMY, JUNB, JUND, KAT2A, KAT6A, KATNAL1, KAZALD1,
KBTBD11, KCNAB2, KCNB1, KCNG1, KCNH5, KCNJ10, KCNJ9, KCNQ5, KCNRG, KCNT1, KCTD1, KCTD16, KCTD17, KDM6B, KDR, KHDRBS3, KIF17, KIF1B, KIF2C, KIF5B, KIRREL3, KIZ, KLC1, KLF10, KLF13,
KLF2, KLF3, KLF4, KLF6, KLF7, KLHL17, KLHL24, KLHL3, KNL1, KPNA1, KPNB1, KRAS, KRTCAP2, KSR1, KY, LACTB2, LAD1, LAG3, LAMA3, LAMC2, LAPTM5, LARP1, LAT, LAT2, LAX1,
LBH, LCLAT1, LCOR, LCP1, LCP2, LDLRAD3, LDLRAP1, LEFTY1, LFNG, LGALS1, LGALS9, LGALS9B, LGALS9C, LGMN, LGR6, LHPP, LIFR, LIG1, LIMS1, LINGO1, LIPT2, LITAF, LMBRD1, LMF1, LMLN,
LMNA, LMO2, LMO4, LMX1B, LNPEP, LONRF2, LOXL2, LPP, LRIG1, LRP1, LRP10, LRP11, LRPAP1, LRRC28, LRRC3B, LRRC58, LRRC8D, LRRFIP1, LRRK1, LSM14A, LSM5, LSR, LY86, LYL1, LYN,
LZTS1, LZTS3, MACF1, MACROD1, MACROH2A1, MAD1L1, MAF, MAFF, MAGI3, MALT1, MAML2, MAML3, MAN2C1, MAP2K3, MAP3K1, MAP3K2, MAP3K8, MAP4K5, MAPK6, MAPRE2, MARCKSL1, MAST2, MAT2A, MATR3, MAU2,
MAX, MBD3, MBP, MC4R, MCL1, MCM6, MCM7, MCTP2, MDFI, MDGA1, MDGA2, MDH2, MED13L, MED27, MEF2A, MEF2B, MEF2C, MEF2D, MEGF11, MEPCE, MESD, MEST, METTL16, METTL8, MEX3B,
MEX3C, MFRP, MGAT1, MGAT2, MGAT4A, MID1, MINDY1, MITF, MKNK1, MKNK2, MKRN1, MKRN4P, MLEC, MLLT10, MMAA, MOB3A, MOCS1, MORC1, MPHOSPH9, MRAS, MRE11, MREG, MRGPRE, MRM1, MROH2B,
MRPL10, MRPL46, MRPL57, MRPS18A, MRPS23, MRPS26, MRTFB, MSH4, MSH6, MSI2, MSL2, MTA3, MTCH2, MTDH, MTF2, MTG1, MTMR2, MTSS1, MUS81, MXD4, MYCN, MYH9, MYLIP, MYO15B, MYO18A,
MYO1E, MYO7A, MYRIP, MZT1, N4BP3, NABP1, NANOS3, NARS1, NAT10, NAV1, NAV2, NAXD, NCF1, NCF1B, NCF1C, NCF4, NCOA2, NCOR2, NDFIP1, NDUFA2, NDUFAF3, NEBL, NEDD9, NEK6, NENF,
NES, NETO1, NEU4, NEURL1B, NFAM1, NFATC1, NFATC3, NFE2, NFE2L2, NFIA, NFKB1, NFKBIZ, NGLY1, NHERF1, NHSL1, NIBAN2, NINJ1, NINJ2, NKD1, NKX6-2, NME1, NNT, NOBOX, NOMO1, NOMO2,
NOMO3, NOP56, NOSTRIN, NOTCH1, NOTCH3, NPAS4, NPC2, NPHP1, NPHP4, NPTN, NPY2R, NR1D2, NR4A1, NR4A3, NRBP1, NRF1, NRGN, NRP2, NRROS, NRXN2, NSD3, NSRP1, NT5C2, NT5DC3, NT5M,
NTN1, NTN4, NTNG1, NTRK2, NUCKS1, NUCLEOLIN, NUDCD3, NUDT8, NUFIP2, NWD1, NXN, NXT1, OASL, OCIAD2, ODAD1, OLA1, OPTC, ORC5, OSBPL1A, OSBPL3, OSBPL9, OSGIN1, OST4, OXR1, P2RY12,
P2RY6, P4HA2, P4HB, PABIR1, PABPC1, PABPC3, PACC1, PACRGL, PACSIN1, PADI3, PAG1, PAIP2, PAK1IP1, PAK3, PAK4, PAN3, PANX1, PAQR5, PAQR7, PARD6B, PARD6G, PARP16, PARVB, PARVG, PAXIP1,
PBXIP1, PCDH15, PCGF5, PCIF1, PCMTD1, PCNP, PCYT1A, PDCD2, PDE1A, PDGFA, PDGFB, PDGFRB, PDLIM5, PDSS2, PEAR1, PEBP4, PECAM1, PECR, PELI1, PEPD, PER1, PEX12, PEX2, PFN3, PGF,
PGK1, PGK2, PGLS, PGRMC1, PHC2, PHF19, PHF21A, PHF21B, PHLPP1, PHRF1, PHTF1, PHYHD1, PHYKPL, PI16, PICALM, PIEZO1, PIGV, PIK3IP1, PIK3R1, PIK3R3, PIK3R5, PIM1, PIPOX, PISD, PITPNM2,
PITRM1, PKD1, PKIB, PKN1, PLAUR, PLCG2, PLCL1, PLD4, PLEC, PLEKHA1, PLEKHA2, PLEKHA7, PLEKHB1, PLEKHF2, PLEKHG5, PLEKHM3, PLK2, PLXDC1, PLXNA2, PMEPA1, PMF1, PMF1-BGLAP, PMP2, PNMA8B, PNPLA8,
PNRC1, POLDIP3, POLG2, POLL, POLM, POLR2A, POLR3K, POMP, POU4F1, PPA2, PPARD, PPCDC, PPFIA1, PPFIA4, PPM1B, PPM1H, PPP1CB, PPP1R10, PPP1R13B, PPP1R14B, PPP1R16B, PPP1R8, PPP2CA, PPP2R1B, PPP2R5C,
PPP3CB, PPP5C, PPT1, PPTC7, PRDM11, PRDX5, PREX1, PRIM2, PRKAG2, PRKAR1A, PRKCB, PRKCE, PRKCI, PRKD2, PRLR, PRNP, PROK1, PROX1, PRPF38B, PRPF40B, PRR13, PRR5, PRRC1, PRRC2B, PRRT1,
PRSS1, PRSS12, PRSS16, PRSS2, PRSS3, PRSS36, PRSS38, PRSS3P2, PRSS57, PSAP, PSAPL1, PSD3, PSKH1, PSMA1, PSMA6, PSMC1, PSMD3, PSMD4, PSMD7, PSMD9, PTAFR, PTBP1, PTCH1, PTEN, PTGER2,
PTGER4, PTH2, PTMA, PTOV1, PTP4A1, PTP4A3, PTPN3, PTPN6, PTPRE, PTPRJ, PTPRS, PUF60, PXN, QSOX1, QTGAL, RAB11FIP3, RAB11FIP4, RAB11FIP5, RAB20, RAB26, RAB37, RAB39B, RAB44, RABGEF1, RABGGTA,
RABGGTB, RAC2, RAD52, RAI1, RALBP1, RALGDS, RALGPS1, RAMP3, RANBP2, RAPGEF1, RAPGEF3, RAPGEF4, RAPGEFL1, RARA, RASA1, RASAL1, RASGRP2, RASSF2, RBBP6, RBBP7, RBFOX3, RBM38, RBM39, RCBTB2, RCC1,
RCC2, RCOR2, RCSD1, RDM1, REEP1, REEP5, REG4, REL, RELT, REPIN1, RERE, REXO1, RFC2, RFTN1, RFX2, RFX3, RFX7, RFX8, RGL1, RGS1, RGS10, RGS12, RGS14, RGS2, RGS3,
RHBDD1, RHOB, RHOBTB1, RHOQ, RHOU, RICTOR, RILPL1, RIMBP3, RIMBP3B, RIMBP3C, RIN3, RIPOR1, RLF, RLIM, RNASEH2B, RNF114, RNF144A, RNF145, RNF152, RNF157, RNF180, RNF19A, RNF220, RNF34, RNF44,
RNF6, RNF8, ROPN1L, RORA, RORC, RPAP3, RPF2, RPGRIP1, RPH3A, RPL13A, RPL23, RPL28, RPL3, RPL31, RPL32, RPL35A, RPL7A, RPLP0, RPLP0P6, RPLP1, RPP21, RPS12, RPS15, RPS2, RPS20,
RPS24, RPS27, RPS6KA1, RPS6KL1, RPS7, RPS8, RPS9, RPTOR, RREB1, RRN3, RRN3P2, RSBN1, RSBN1L, RSPH1, RTN4RL1, RTP1, RUNX1, RUNX2, RUNX3, RYBP, S100A3, S100B, SALL3, SAMD9L, SAMSN1,
SARDH, SART1, SATL1, SBF1, SCML4, SCN3A, SCNN1A, SCYL1, SDC1, SDC4, SDHB, SDK1, SEC22C, SEC24C, SEC31A, SELENBP1, SELPLG, SEMA4B, SEMA4D, SEMA6D, SEMA7A, SERAC1, SERP2, SERTAD2, SESN3,
SETBP1, SETD4, SETD5, SF3B1, SFMBT2, SFPQ, SFSWAP, SGK3, SH2B3, SH2D3C, SH2D5, SH3BGRL3, SH3PXD2A, SH3TC1, SHB, SHISA2, SHISAL2A, SIAH2, SIDT2, SIK1, SIKE1, SIPA1L1, SIRT4, SIRT5, SIX1,
SKI, SKP1, SLA2, SLC12A3, SLC12A7, SLC16A1, SLC16A14, SLC16A5, SLC16A7, SLC20A1, SLC22A12, SLC22A16, SLC24A3, SLC25A17, SLC25A3, SLC25A37, SLC25A39, SLC26A5, SLC27A3, SLC28A1, SLC29A3, SLC2A1, SLC30A4, SLC34A3, SLC35B3,
SLC35B4, SLC35E2A, SLC35E2B, SLC38A1, SLC38A11, SLC38A2, SLC39A11, SLC39A14, SLC3A2, SLC43A2, SLC44A2, SLC45A3, SLC45A4, SLC47A1, SLC47A2, SLC49A4, SLC66A3, SLC6A6, SLC71A1, SLC7A5, SLC8A1, SLC8B1, SLC9B1, SLCO2B1, SLCO4A1,
SMAD2, SMAD3, SMAD5, SMAD7, SMARCA2, SMC5, SMC6, SMG5, SMG6, SMNDC1, SMO, SMOX, SMTN, SNAP47, SNCA, SNRPA1, SNX18, SNX29, SNX29P2, SNX30, SNX5, SNX9, SOCS2, SOCS3, SORCS2,
SOX4, SP1, SP110, SP2, SPAG1, SPAG17, SPATA13, SPECC1L, SPEF2, SPG11, SPG21, SPI1, SPIB, SPIN1, SPINK13, SPNS2, SPO11, SPRED1, SPRY4, SPSB1, SRCAP, SREBF2, SRGAP2, SRGAP3, SRGN,
SRL, SRP14, SRP68, SRRT, SRSF1, SRSF2, SRSF3, SRSF4, SRSF7, SSBP1, SSBP2, SSBP4, SSH1, SSR1, SSTR2, ST3GAL1, ST3GAL4, ST3GAL6, ST6GAL1, ST6GALNAC1, ST8SIA4, STAB2, STARD3NL, STC1, STK10,
STK17B, STK4, STMN1, STMN2, STN1, STON2, SUB1, SULF1, SULF2, SUMO3, SUPT5H, SUSD1, SV2B, SVIL, SYF2, SYNDIG1L, SYNJ2, TAB2, TACO1, TAF12, TAF13, TAF4, TAF5L, TAFA4, TAMALIN,
TAPT1, TAS1R2, TAX1BP1, TBC1D1, TBC1D13, TBC1D22A, TBC1D23, TBC1D5, TBC1D7, TBC1D8, TBK1, TBL1XR1, TBXA2R, TCEA3, TCERG1L, TCF12, TCF25, TCF7, TCF7L1, TCF7L2, TDP2, TEF, TESC, TEX14, TFDP1,
TFDP3, TFEB, TFRC, TGFB3, TGFBR2, THAP1, THBS4, THOC5, THUMPD3, THY1, TIAM1, TIFAB, TK1, TLE2, TLE4, TLE6, TMC1, TMED10, TMEM107, TMEM108, TMEM119, TMEM123, TMEM132D, TMEM164, TMEM167B,
TMEM170B, TMEM179B, TMEM203, TMEM209, TMEM214, TMEM218, TMEM236, TMEM38A, TMEM43, TMEM51, TMEM63B, TMEM65, TMEM86A, TMEM87B, TMPO, TMPRSS2, TMSB10, TNC, TNF, TNFAIP3, TNFAIP8, TNFRSF1A, TNFRSF1B, TNFSF10, TNFSF14,
TNIP2, TNNI1, TNNT2, TNRC6C, TNS3, TOB1, TOB2, TOMM20, TOMM7, TOP1MT, TOX2, TOX3, TPCN1, TPD52, TPST2, TPT1, TPT1P8, TRADD, TRAF1, TRAF2, TRAF4, TRAF6, TRAK1, TRAM1, TRAPPC10,
TRAPPC6B, TRAT1, TREH, TREML2, TRIB1, TRIB2, TRIM11, TRIM23, TRIM25, TRIM39, TRIM41, TRIM66, TRIM8, TRPV2, TRPV4, TSC22D1, TSEN2, TSHZ1, TSHZ2, TSPAN2, TSPOAP1, TTC32, TTC7A, TTLL11, TTLL12,
TUBA1B, TUBA8, TUBB3, TUBD1, TUBGCP5, TULP1, TXK, TXLNA, TXLNB, TXNDC16, TXNIP, TXNL1, TYROBP, UACA, UBA2, UBA52, UBASH3A, UBASH3B, UBB, UBC, UBE2D1, UBE2D3, UBE3A, UBQLN4, UBXN11,
UCHL5, UCK2, UCP2, UGCG, UIMC1, ULK1, ULK2, ULK3, ULK4, UNC13D, UQCR11, UQCRQ, URAD, URB2, USP20, USPL1, UST, UTP23, UTRN, UVRAG, VAC14, VAMP1, VANGL1, VAV1, VEGFA,
VEPH1, VGLL4, VIM, VPS13D, VPS18, VPS26C, VPS33A, VPS37C, VPS8, VWA3B, WBP1, WDR18, WDR4, WDR43, WDR82, WFDC13, WFS1, WIPF1, WIPI2, WNK1, WNK2, WNT10A, WNT8B, WNT9A, WRNIP1,
WSB1, WTAP, WWOX, XBP1, XCL1, XCL2, XKR7, XPO6, XRCC6, XRRA1, YBX1, YBX3, YEATS4, YPEL2, YWHAQ, YWHAZ, ZAP70, ZBTB1, ZBTB10, ZBTB17, ZBTB2, ZBTB25, ZBTB37, ZC3H10, ZC3H12A,
ZC3H12C, ZC3H6, ZC3H7B, ZCCHC13, ZCCHC14, ZCCHC2, ZCCHC24, ZCCHC9, ZDHHC14, ZDHHC19, ZDHHC23, ZFAND4, ZFAND5, ZFHX3, ZFP36, ZFP36L1, ZFP36L2, ZMIZ1, ZMYND10, ZMYND8, ZNF292, ZNF296, ZNFX1, ZNRF1, ZNRF4,
ZSWIM3, ZSWIM4

Study: PMC8987207
